Organism: Danio rerio
Source: FishEnrichr library Phenotype GeneRIF Predicted zscore
Set type: genes predicted for the term from their co-expression with genes already linked to it

Genes (60):
gnb1a, gal, bdnf, npas4a, kitb, rgs4, hsp70.3, tgfb1a, diras1a, slc34a2a, pcdh15a, dnaaf4, ttll3, nek8, gcgrb, clcn2b, furina, prkd1, rxfp1, sim1a, cetn4, bbs1, smad3b, nqo1, myo1ea,
atp1b1a, ip6k2a, cyp21a2, mul2, nr5a1a, kcnip3b, crim1, myo6b, rdh1, oc90, gba2, fxyd3, avpr1aa, cdc14aa, npas4l, ncor2, foxg1a, ndr2, cdx1b, hs3st1l2, egr2b, fgf20a, jun, lgr4, ildr1b,
olfm1b, esrra, cobl, tm4sf4, hsp90aa1.2, aqp4, pdcd4b, tm4sf5, scube1, avpr1ab

Gene list: cellular response to nutrient levels
